GO term: catalytic step 2 spliceosome
Species: Macaca mulatta
Database: Gene Ontology annotations
Description: A spliceosomal complex that contains three snRNPs, including U5, bound to a splicing intermediate in which the first catalytic cleavage of the 5' splice site has occurred. The precise subunit composition differs significantly from that of the catalytic step 1, or activated, spliceosome, and includes many proteins in addition to those found in the associated snRNPs.
Identifier: GO:0071013
Parent terms: is a spliceosomal complex; is a catalytic complex
Child terms with annotated genes: U2-type catalytic step 2 spliceosome (35); U12-type catalytic step 2 spliceosome (33)
Aspect: cellular component
Evidence codes: IBA biological aspect of ancestor; IEA electronic annotation

Genes annotated directly: part of, IBA; IEA (27):
SF3B2, CWC22, SYF2, PNN, ESS2, DHX35, HNRNPA2B1, SF3A1, SNRPG, ZCCHC8, FRG1, HNRNPA1, PPIE, DHX8, AQR, PLRG1, EIF4A3, DDX23, CWC15, PPIL2, SF3A2, SNRPB, SNRPD2, CDC40, WDR83,
PPIL1, LOC719351

Genes annotated directly: part of, IBA (21):
- SNRPD3 (small nuclear ribonucleoprotein D3 polypeptide)
- F7HQG4
- LOC698743
- RBM44 (RNA binding motif protein 44)
- BCAS2 (BCAS2 pre-mRNA processing factor)
- A0A5F8ACL2
- LOC708923 (heterogeneous nuclear ribonucleoprotein A1-like)
- A0A5F7ZYR7
- A0A5F8AF49
- A0A5F8ABQ2
- F7HC96
- A0A5F8ALZ7
- LSM3 (LSM3 homolog, U6 small nuclear RNA and mRNA degradation associated)
- SNRPN (small nuclear ribonucleoprotein polypeptide N)
- F7HT04
- F6XM83
- HNRNPA1L2 (heterogeneous nuclear ribonucleoprotein A1 like 2)
- A0A5F8ASU6
- RBMX2 (RNA binding motif protein X-linked 2)
- HNRNPA3 (heterogeneous nuclear ribonucleoprotein A3)
- PHF5A (PHD finger protein 5A)

Genes annotated directly: part of, IEA (39):
HNRNPK, PABPC1, SRRM2, U2AF1, HNRNPM, SNRNP40, SNW1, SRRM1, CACTIN, SF3A3, DDX41, RBM22, SLU7, RBM8A, SNRPB2, MTREX, RALY, PPWD1, DDX5, PRPF19, SF3B1, PRP4K, SNRNP200, CRNKL1, HNRNPF,
HNRNPH1, DHX38, SF3B3, CDC5L, GPATCH1, SNRPA1, SYNCRIP, EFTUD2, XAB2, HNRNPU, HNRNPR, TFIP11, PRPF8, SART1

Genes annotated directly: part of, IEA; IBA (5):
CWC27 DHX16 ISY1 PPIL3 SNRPD1

Further genes annotated to more specific terms (13):
ARMC7, BUD13, BUD31, CASC3, FAM32A, GPKOW, NKAP, RBM48, RNF113A, SCNM1, SF3B4, SF3B6, SNIP1
